# regulation of meiotic cell cycle process involved in oocyte maturation

Organism: Homo sapiens
Source: Gene Ontology annotations
Aspect: biological process
Evidence codes: IEA electronic annotation; ISS sequence or structural similarity

Any process that modulates the frequency, rate or extent of meiotic cell cycle process involved in oocyte maturation.

Genes annotated directly (1):
- YTHDF2 (YTH N6-methyladenosine RNA binding protein F2): involved in, ISS; IEA

Identifier: GO:1903538
Parent terms: is a regulation of cell cycle process; is a regulation of reproductive process
Regulates: regulates meiotic cell cycle process involved in oocyte maturation
